Organism: Bos taurus
Source: Gene Ontology annotations
Aspect: biological process
Evidence codes: IEA electronic annotation

Genes annotated directly (1):
- FYN (FYN proto-oncogene, Src family tyrosine kinase): involved in, IEA

GO term: negative regulation of dendritic spine maintenance
Any process that stops, prevents or reduces the frequency, rate or extent of dendritic spine maintenance.
Identifier: GO:1902951
Synonyms: down regulation of dendritic spine maintenance; down-regulation of dendritic spine maintenance; downregulation of dendritic spine maintenance
Parent terms: is a negative regulation of cell projection organization; is a regulation of dendritic spine maintenance
Regulates: negatively regulates dendritic spine maintenance
